# abnormal behavioral response to addictive substance

Organism: Mus musculus
Source: Mouse Genome Informatics, Mammalian Phenotype annotations of single-gene genotypes

any anomaly in the behavioral response induced by an addictive substance, such as induced hyperactivity or stereotypic behavior

Genes whose perturbation gives this phenotype (13):
- Chrna4 (cholinergic receptor, nicotinic, alpha polypeptide 4): Chrna4<tm1Dra>/Chrna4<tm1Dra> PMID:10964949; Chrna4<tm2Dra>/Chrna4<+> PMID:17881519; Chrna4<tm2.1Dra>/Chrna4<+> PMID:17881519; 1 more
- Cm (coloboma deletion region): Cm/+ PMID:19840852
- Creb1 (cAMP responsive element binding protein 1): Creb1<tm1Gsc>/Creb1<tm1Gsc> PMID:8662559
- Drd3 (dopamine receptor D3): Drd3<tm1Dac>/Drd3<tm1Dac> PMID:10943692
- Nos1 (nitric oxide synthase 1, neuronal): Nos1<tm1Plh>/Nos1<tm1Plh> PMID:12351742
- Oprd1 (opioid receptor, delta 1): Oprd1<tm1Jep>/Oprd1<tm1Jep> PMID:12486185
- Oprm1 (opioid receptor, mu 1): Oprm1<tm1Jlw>/Oprm1<tm1Jlw> PMID:18207746
- Penk (preproenkephalin): Penk<tm1Jep>/Penk<tm1Jep> PMID:12486185
- Pomc (pro-opiomelanocortin-alpha): Pomc<tm1Low>/Pomc<tm1Low> PMID:8633004
- Ppp1r14c (protein phosphatase 1, regulatory inhibitor subunit 14C): Ppp1r14c<tm1Uhl>/Ppp1r14c<tm1Uhl> PMID:19819304
- Skap2 (src family associated phosphoprotein 2): Skap2<Gt(VICTR20)21Lex>/Skap2<Gt(VICTR20)21Lex> PMID:24815314
- Sorcs2 (sortilin-related VPS10 domain containing receptor 2): Sorcs2<tm1Anyk>/Sorcs2<tm1Anyk> PMID:24908487
- Wfs1 (wolframin ER transmembrane glycoprotein): Wfs1<tm1Koks>/Wfs1<tm1Koks> PMID:19041897

Further genes annotated to more specific terms (92):
Zswim6, Prkcg, Dtnbp1, Gm41261, Homer1, Homer2, Taok3, Adora2a, Cckbr, Rps6ka5, Gnaz, Grin1, Ntm, Hnrnph1, Adra1b, Slc25a12, Dlg4, hipr, Apba1, Prlhr, Nacc1, Htr6, Grm5, Atp1a3, Gabrb1,
Drd4, Mpdz, Taok2, Per2, Slc29a1, Nr4a2, Serpina6, Psmc5, Tamalin, Gpr88, Slc18a2, Oprl1, Calca, Trpv1, Grk6, Cyfip2, Drd1, Ppp1r9b, Drd2, Fyn, Atp1a1, Prkar2b, Ppp1r9a, Oprk1, Gprasp1,
Cacna1b, Taar1, Miat, Adh1, Cnr1, Clock, Pdlim5, Ppp1r1b, Slc6a1, Gria1, Rgs4, Drd5, Slc6a2, tmgc12, Chrnb2, Crhr1, Cdnf, tmgc43, Alk, Gprin3, Lrrk2, Gpr139, Npy1r, Map6, Plat,
Slc17a8, Adgrl3, Unc79, Pianp, tmgc20, Il6, Hdc, tmgc35, Adra1d, Scn4b, Cd81, Lmo4, Chrm5, Tacr1, Aqp4, Hipk2, Aldh2

Identifier: MP:0009748
Synonyms: abnormal behavioural response to addictive substance
Parent terms: is a abnormal behavioral response to xenobiotic
Child terms with annotated genes: enhanced behavioral response to addictive substance (45); impaired behavioral response to addictive substance (48); abnormal behavioral withdrawal response (11); abnormal behavioral response to methamphetamine (4); abnormal behavioral response to amphetamine (10); abnormal behavioral response to alcohol (26); abnormal behavioral response to cocaine (32); abnormal behavioral response to morphine (13); abnormal behavioral response to nicotine (3)
